Gangliosidosis
Homo sapiens, Human Protein Atlas

Genes (5):
- GM2A (ganglioside GM2 activator)
- GLB1 (galactosidase beta 1)
- HEXB (hexosaminidase subunit beta)
- HEXA (hexosaminidase subunit alpha)
- PSAP (prosaposin)
